Pelvic kidney
Homo sapiens, DisGeNET, all sources

UMLS: C0221209
Class: Congenital Abnormality

Score 0.1 to 0.3 (15):
ELN, FGFR1, GTF2I, LIMK1, RFC2, CLIP2, BAZ1B, GTF2IRD1, PUF60, RTTN, TBL2, MLXIPL, STRA6, TRAF7, CCNQ
